Cell type: Stromal cells, Kidney
Species: Mus musculus
Database: singleCellBase
Subtypes: Stromal progenitors
Papers: Cross-platform single cell analysis of kidney development shows stromal cells express Gdnf | Single cell analysis of the developing Mouse kidney provides deeper insight into marker gene expression and ligand-receptor crosstalk | Molecular detection of maturation stages in the developing kidney
Tissue: Kidney

Markers, PMID 29183737 (2):
Gdnf Meis1

Markers, PMID 31118232 (2):
Foxd1 Col3a1

Markers, PMID 31118232 (2):
- Col3a1 (collagen, type III, alpha 1)
- Foxd1 (forkhead box D1)

Markers, PMID 33197428 (1):
Foxd1
